GO term: positive regulation of microglial cell migration
Species: Mus musculus
Database: Gene Ontology annotations
Description: Any process that activates or increases the frequency, rate or extent of microglial cell migration.
Identifier: GO:1904141
Synonyms: up regulation of microglial cell migration; up-regulation of microglial cell migration; upregulation of microglial cell migration
Parent terms: is a positive regulation of glial cell migration; is a regulation of microglial cell migration; is a positive regulation of macrophage migration
Regulates: positively regulates microglial cell migration
Aspect: biological process
Evidence codes: IEA electronic annotation; IGI genetic interaction; IMP mutant phenotype; ISO sequence orthology; ISS sequence or structural similarity

Genes annotated directly (6):
- Csf1 (colony stimulating factor 1 (macrophage)): involved in, IEA; ISO
- P2rx4 (purinergic receptor P2X, ligand-gated ion channel 4): involved in, ISO
- Cx3cr1 (C-X3-C motif chemokine receptor 1): involved in, ISO
- Trem2 (triggering receptor expressed on myeloid cells 2): involved in, IGI with Hc, Ccl2 (occurs in brain; occurs in microglial cell) PMID:28483841; IMP (occurs in brain; occurs in microglial cell) PMID:28483841; IGI with ComplexPortal:CPX-1120 (occurs in microglial cell; occurs in hippocampal formation; part of cellular response to amyloid-beta) PMID:29518356; IMP PMID:30232263; 4 more
- P2ry12 (purinergic receptor P2Y, G-protein coupled 12): involved in, ISO
- Cx3cl1 (C-X3-C motif chemokine ligand 1): involved in, IEA; ISO
